# transforming growth factor beta receptor binding (GO:0005160)

Organism: Caenorhabditis elegans
Source: WormEnrichr library Coexpression Predicted GO Molecular Function 2018
Set type: genes predicted for the term from their co-expression with genes already linked to it

Genes (171):
aat-5, abts-3, acr-12, aex-3, aex-6, amt-3, arrd-17, atgp-1, avr-14, avr-15, C01C4.3, C09D4.1, cal-4, camt-1, cca-1, ccb-1, ccch-1, cdk-14, cest-19, cha-1, cka-2, ckk-1, ckr-2, clip-1, cmk-1,
cnb-1, cpna-5, dat-1, dlk-1, dop-2, dop-3, dop-5, eat-16, eat-4, egl-15, egl-19, egl-2, egl-21, egl-44, exp-2, F10E7.9, F21D12.3, fbxl-1, flp-11, flp-13, flp-18, flp-9, gar-1, gar-2, gar-3,
gbb-1, gbb-2, glc-3, glc-4, glr-1, glr-5, gnrr-4, gpa-3, gpa-7, gpcp-1, gsa-1, H10E21.5, hif-1, ida-1, inx-1, inx-6, ipp-5, jnk-1, kcc-2, kcnl-1, kcnl-3, kin-2, kin-29, kin-36, klp-4,
klu-1, klu-2, kvs-1, kvs-2, let-756, lgc-38, lgc-39, lgc-4, lgc-46, lgc-50, lin-18, lron-14, M03C11.1, marc-5, mca-2, mdl-1, mec-1, mec-17, mec-2, mef-2, mgl-2, mgl-3, nac-3, ncx-4, nnt-1,
npr-16, npr-18, npr-28, odr-3, pde-1, pde-4, pdfr-1, pef-1, pitp-1, pkc-1, plc-1, ptb-1, ptl-1, rab-3, rcan-1, rfip-1, rgs-1, sad-1, saeg-1, sbt-1, scd-2, seb-3, sem-4, ser-2, shk-1,
shl-1, slo-1, slo-2, snt-1, snt-4, soc-2, svh-2, syd-1, tag-180, tax-6, tbc-16, tmc-1, tnc-2, tom-1, tpa-1, tps-1, trk-1, trp-1, twk-13, twk-17, twk-18, twk-43, twk-7, twk-8, tyra-3,
unc-10, unc-103, unc-104, unc-13, unc-14, unc-18, unc-2, unc-25, unc-36, unc-43, unc-47, unc-49, unc-58, unc-7, unc-73, unc-77, unc-80, unc-82, unc-9, unc-96, Y42A5A.1
